Organism: Homo sapiens
Source: Alliance of Genome Resources disease annotations
Evidence codes: IAGP association of genotype and phenotype

Associated genes (1):
- MYBPC1 (myosin binding protein C1): implicated, IAGP

Disease: distal arthrogryposis type 1B
A distal arthrogryposis type 1 that has material basis in heterozygous mutation in the MYBPC1 gene on chromosome 12q23.2.
Identifier: DOID:0111598
Synonyms: DA1B
Parent terms: is a autosomal dominant disease; is a distal arthrogryposis type 1
